Disease: nevoid basal cell carcinoma syndrome 2
Species: Homo sapiens
Database: Rat Genome Database disease ontology annotations
Description: A nevoid basal cell carcinoma syndrome that has material basis in heterozygous mutation in the SUFU gene on chromosome 10q24.
Identifier: DOID:0070366
Synonyms: basal cell nevus syndrome 2; BCNS2; NBCCS2
Parent terms: is a nevoid basal cell carcinoma syndrome
Evidence codes: IAGP association of genotype and phenotype

Genes annotated directly (1):
- SUFU (SUFU negative regulator of hedgehog signaling): IAGP from OMIM; IAGP from ClinVar PMID:12068298; IAGP from ClinVar PMID:17452975; 3 more
